Gene set: PMC2782433__F1
Species: Homo sapiens
Database: Harmonizome dataset PFOCR Pathway Figure Associations 2024
Description: COPPER ACTIVATION OF NFKB SIGNALING IN HEPG2 CELLS (Pathway Figure Optical Character Recognition, )
Study: PMC2782433
Link: https://pfocr.wikipathways.org/figures/PMC2782433__F1.html
Set type: pathway
Association: protein-pathway associations extracted from figures in published literature
Measurement: association by literature curation

Genes (22):
- ANGPT2 (angiopoietin 2)
- CCL20 (C-C motif chemokine ligand 20)
- CRYAB (crystallin alpha B)
- DUSP5 (dual specificity phosphatase 5)
- GRB10 (growth factor receptor bound protein 10)
- HIVEP2 (HIVEP zinc finger 2)
- KLF5 (KLF transcription factor 5)
- MAP3K8 (mitogen-activated protein kinase kinase kinase 8)
- MARCKS (myristoylated alanine rich protein kinase C substrate)
- MXD1 (MAX dimerization protein 1)
- NFKB1 (nuclear factor kappa B subunit 1)
- NPPB (natriuretic peptide B)
- NR4A1 (nuclear receptor subfamily 4 group A member 1)
- P2RY6 (pyrimidinergic receptor P2Y6)
- PLK3 (polo like kinase 3)
- POP7 (POP7 ribonuclease P/MRP subunit)
- RELB (RELB proto-oncogene, NF-kB subunit)
- SQSTM1 (sequestosome 1)
- THBS1 (thrombospondin 1)
- TTN (titin)
- VCL (vinculin)
- VLDLR (very low density lipoprotein receptor)
